Peutz-Jeghers syndrome
Homo sapiens, DISEASES (Jensen lab), knowledge channel; confidence from 1 to 5

An intestinal disease characterized by melanocytic macules of the lips, buccal mucosa, and digits; multiple gastrointestinal hamartomatous polyps; and an increased risk of various neoplasms that has material basis in heterozygous mutation in the serine/threonine kinase STK11 gene on chromosome 19p13.

Identifier: DOID:3852
Synonyms: periorificial lentiginosis syndrome; Peutz Jegher's syndrome; Peutz Jeghers polyp; Peutz Jeghers Polyposis; Peutz-Jegher syndrome; PJS
Parent terms: is a intestinal disease; is a Cronkhite-Canada syndrome; is a Lentigo; is a Hereditary Neoplastic Syndromes

Genes annotated directly (1):
- STK11 (serine/threonine kinase 11): confidence 5, MedlinePlus
